Gene set: TG(22:5(4Z,7Z,10Z,13Z,16Z)/18:3(9Z,12Z,15Z)/20:5(5Z,8Z,11Z,14Z,17Z))
Species: Homo sapiens
Database: Harmonizome dataset HMDB Metabolites of Enzymes
Link: http://www.hmdb.ca/metabolites/HMDB55097
Set type: metabolite
Association: protein-metabolite associations by manual literature curation
Measurement: association by literature curation

Genes (34):
- APOA1 (apolipoprotein A1)
- APOA4 (apolipoprotein A4)
- APOA5 (apolipoprotein A5)
- APOB (apolipoprotein B)
- APOC3 (apolipoprotein C3)
- APOE (apolipoprotein E)
- CD36 (CD36 molecule (CD36 blood group))
- CEL (carboxyl ester lipase)
- CES1 (carboxylesterase 1)
- CETP (cholesteryl ester transfer protein)
- CPT1A (carnitine palmitoyltransferase 1A)
- CPT1B (carnitine palmitoyltransferase 1B)
- CPT2 (carnitine palmitoyltransferase 2)
- DGAT1 (diacylglycerol O-acyltransferase 1)
- DGAT2 (diacylglycerol O-acyltransferase 2)
- LIPA (lipase A, lysosomal acid type)
- LIPC (lipase C, hepatic type)
- LIPE (lipase E, hormone sensitive type)
- LIPF (lipase F, gastric type)
- LIPG (lipase G, endothelial type)
- LPL (lipoprotein lipase)
- MGLL (monoglyceride lipase)
- MOGAT1 (monoacylglycerol O-acyltransferase 1)
- MOGAT2 (monoacylglycerol O-acyltransferase 2)
- MOGAT3 (monoacylglycerol O-acyltransferase 3)
- MTTP (microsomal triglyceride transfer protein)
- P4HB (prolyl 4-hydroxylase subunit beta)
- PLB1 (phospholipase B1)
- PNLIP (pancreatic lipase)
- PNLIPRP1 (pancreatic lipase related protein 1)
- PNLIPRP2 (pancreatic lipase related protein 2 (gene/pseudogene))
- PNPLA3 (patatin like domain 3, 1-acylglycerol-3-phosphate O-acyltransferase)
- PNPLA4 (patatin like domain 4, phospholipase and triacylglycerol lipase)
- SLC27A1 (solute carrier family 27 member 1)
